microRNA set: TBC1D1
Species: Homo sapiens
Database: miEAA, NPInter mature

microRNAs (9):
hsa-miR-125a-3p hsa-miR-125b-1-3p hsa-miR-194-3p hsa-miR-4302 hsa-miR-4319 hsa-miR-4324 hsa-miR-516a-3p hsa-miR-516b-3p hsa-miR-670-3p
